Organism: Danio rerio
Source: Gene Ontology annotations
Aspect: molecular function
Evidence codes: IBA biological aspect of ancestor; IEA electronic annotation; IMP mutant phenotype; ISS sequence or structural similarity

Genes annotated directly (1):
- atat1: enables, IMP PMID:20829795; IEA; ISS; IBA

GO term: tubulin N-acetyltransferase activity
Catalysis of the reaction: acetyl-CoA + (alpha-tubulin) L-lysine = CoA + (alpha-tubulin) N6-acetyl-L-lysine. In most organisms it acetylates L-lysine at position 40 of alpha- tubulin.
Identifier: GO:0019799
Parent terms: is a protein-lysine-acetyltransferase activity
